disproportionate short-trunk short stature
Homo sapiens, Harmonizome dataset HPO Gene-Disease Associations

A type of disproportionate short stature characterized by a short trunk but a average-sized limbs. (Human Phenotype Ontology, HP_0003521)

Link: http://compbio.charite.de/hpoweb/showterm?id=HP:0003521
Set type: phenotype
Association: gene-phenotype associations by mapping disease genes to disease phenotypes
Measurement: association by data aggregation

Genes (14):
ARSB, BMPER, COL2A1, DLL3, DYM, FLNB, GALNS, GLB1, NKX3-2, RAB33B, SMARCAL1, TRAPPC2, TRIP11, TRPV4
